Organism: Homo sapiens
Source: miEAA, GO Annotations mature

microRNAs (4):
hsa-miR-149-3p hsa-miR-149-5p hsa-miR-16-5p hsa-miR-424-5p

microRNA set: negative regulation of endothelial cell chemotaxis to fibroblast growth factor (GO:2000545)
